# UUAUCAC

Organism: Gallus gallus
Source: miEAA, miRBase Seed family mature

microRNAs (1):
gga-miR-6649-5p
